GO term: protein N-terminal-serine acetyltransferase activity
Species: Gallus gallus
Database: Gene Ontology annotations
Description: Catalysis of the reaction: acetyl-CoA + N-terminal L-seryl-[protein] = CoA + H+ + N-terminal Nalpha-acetyl-L-seryl-[protein].
Identifier: GO:1990189
Synonyms: peptide-serine-alpha-N-acetyltransferase activity
Parent terms: is a protein-N-terminal amino-acid acetyltransferase activity
Aspect: molecular function
Evidence codes: IBA biological aspect of ancestor; IEA electronic annotation

Genes annotated directly (1):
- NAA40 (N(alpha)-acetyltransferase 40, NatD catalytic subunit): enables, IEA; IBA
